GO term: negative regulation of dense core granule biogenesis
Species: Mus musculus
Database: Gene Ontology annotations
Description: Any process that stops, prevents or reduces the frequency, rate or extent of dense core granule biogenesis.
Identifier: GO:2000706
Parent terms: is a negative regulation of cellular process; is a regulation of dense core granule biogenesis
Regulates: negatively regulates dense core granule biogenesis
Aspect: biological process
Evidence codes: ISO sequence orthology; ISS sequence or structural similarity

Genes annotated directly (1):
- Rest (RE1-silencing transcription factor): involved in, ISS; ISO
